CD38
Homo sapiens, Harmonizome dataset Pathway Commons Protein-Protein Interactions

CD38 molecule. CD38 is a novel multifunctional ectoenzyme widely expressed in cells and tissues especially in leukocytes. CD38 also functions in cell adhesion,signal transduction and calcium signaling. [provided by RefSeq, Jul 2008] (NCBI Entrez Gene Database, 952)

Link: http://www.ncbi.nlm.nih.gov/gene/952
Set type: interacting protein
Association: protein-protein associations from low-throughput or high-throughput protein-protein interaction data
Measurement: association by data aggregation

Genes (10):
CBL, CD247, CD3E, CD4, CD9, FCGR3A, HLA-DRA, LCK, PECAM1, ZAP70
